Relations of Homo sapiens TRMT61B in curated interaction databases, through Pathway Commons

TRMT61B interacts with AARS2 (BioGRID) [PMID 34079125]; AASS (IntAct/BioGRID) [PMID 29568061]; ABHD10 (IntAct/BioGRID) [PMID 29568061]; ACAA2 (IntAct/BioGRID) [PMID 26186194, 29568061, 33961781]; ACAD9 (IntAct/BioGRID) [PMID 28514442, 32877691, 33961781]; ACADM (IntAct/BioGRID) [PMID 29568061]; ACADSB (IntAct/BioGRID) [PMID 29568061]; ACAT1 (IntAct/BioGRID) [PMID 29568061]; ACE2 (BioGRID) [PMID 37499664]; ACOT1 (IntAct/BioGRID) [PMID 29568061]; ACOT2 (IntAct/BioGRID) [PMID 29568061]; ACOT9 (IntAct/BioGRID) [PMID 29568061]; ACSF3 (IntAct/BioGRID) [PMID 28514442, 33961781]; AFG3L2 (IntAct/BioGRID) [PMID 29568061]; AK3 (IntAct/BioGRID) [PMID 29568061]; AK4 (IntAct/BioGRID) [PMID 29568061]; ALAS1 (IntAct/BioGRID) [PMID 28514442, 29568061, 33961781]; ALDH18A1 (IntAct/BioGRID) [PMID 29568061]; ALDH2 (IntAct/BioGRID) [PMID 29568061]; ALDH4A1 (IntAct/BioGRID) [PMID 29568061]; ANGEL2 (IntAct/BioGRID) [PMID 29568061]; ASB8 (BioGRID) [PMID 33961781]; ATP5F1B (IntAct/BioGRID) [PMID 29568061]; ATP5F1C (IntAct/BioGRID) [PMID 29568061]; ATP5F1D (IntAct/BioGRID) [PMID 29568061].
TRMT61B interacts with ATP5PB (IntAct/BioGRID) [PMID 29568061]; ATP5PD (IntAct/BioGRID) [PMID 29568061]; ATP5PF (IntAct/BioGRID) [PMID 29568061]; ATP5PO (IntAct/BioGRID) [PMID 29568061]; ATPAF1 (IntAct/BioGRID) [PMID 29568061]; ATPAF2 (IntAct/BioGRID) [PMID 28514442, 29568061, 33961781]; AUH (BioGRID) [PMID 32877691]; BCKDHA (IntAct/BioGRID) [PMID 29568061]; BCS1L (IntAct/BioGRID) [PMID 29568061]; C8orf82 (IntAct/BioGRID) [PMID 29568061]; CARS2 (IntAct/BioGRID) [PMID 28514442, 29568061, 33961781]; CD6 (BioGRID) [PMID 33961781]; CDK5RAP1 (IntAct/BioGRID) [PMID 29568061]; CLEC16A (BioGRID) [PMID 36538041]; CLPP (IntAct/BioGRID) [PMID 29568061]; CLPX (IntAct/BioGRID) [PMID 29568061]; COX4I1 (IntAct/BioGRID) [PMID 29568061]; COX8A (BioGRID) [PMID 34079125]; CS (BioGRID) [PMID 32877691, 34079125]; CTBP1 (BioGRID) [PMID 26186194]; CUL3 (BioGRID) [PMID 35563538]; DAP3 (IntAct/BioGRID) [PMID 29568061]; DARS2 (IntAct/BioGRID) [PMID 29568061]; DBT (IntAct/BioGRID) [PMID 28514442, 33961781]; DCPS (BioGRID) [PMID 29478914].
TRMT61B interacts with DFFB (BioGRID) [PMID 33961781]; DHTKD1 (IntAct/BioGRID) [PMID 29568061]; DLAT (IntAct/BioGRID) [PMID 29568061]; DLST (IntAct/BioGRID) [PMID 29568061]; DNAJA3 (IntAct/BioGRID) [PMID 29568061]; DYRK1A (IntAct/BioGRID) [PMID 26949739, 31024071]; ECH1 (IntAct/BioGRID) [PMID 29568061]; ECHS1 (IntAct/BioGRID) [PMID 29568061]; ECI2 (IntAct/BioGRID) [PMID 29568061]; ECSIT (BioGRID) [PMID 26186194]; EIF1AD (BioGRID) [PMID 33961781]; ELAC2 (IntAct/BioGRID) [PMID 29568061]; ERAL1 (IntAct/BioGRID) [PMID 29568061]; ETFA (IntAct/BioGRID) [PMID 29568061]; ETFB (IntAct/BioGRID) [PMID 29568061]; FAM9B (IntAct/BioGRID) [PMID 25416956, 31515488]; FASTKD5 (IntAct/BioGRID) [PMID 29568061]; FBLN5 (BioGRID) [PMID 33961781]; FMC1 (IntAct/BioGRID) [PMID 29568061]; FNDC3A (BioGRID) [PMID 32963011]; GADD45GIP1 (IntAct/BioGRID) [PMID 29568061]; GATB (IntAct/BioGRID) [PMID 29568061]; GATC (IntAct/BioGRID) [PMID 29568061]; GATD3 (BioGRID) [PMID 32877691]; GFM1 (IntAct/BioGRID) [PMID 29568061, 32877691].
TRMT61B interacts with GLRX5 (IntAct/BioGRID) [PMID 29568061]; GLS (IntAct/BioGRID) [PMID 28514442, 29568061, 33961781]; GLUD1 (IntAct/BioGRID) [PMID 29568061]; GRN (IntAct) [PMID 32814053]; GRSF1 (IntAct/BioGRID) [PMID 29395067, 29568061]; GTPBP10 (IntAct/BioGRID) [PMID 29568061]; GUF1 (IntAct/BioGRID) [PMID 29568061]; HEXIM1 (BioGRID) [PMID 29845934]; HIKESHI (IntAct/BioGRID) [PMID 28514442, 33961781]; HINT2 (IntAct/BioGRID) [PMID 29568061]; HNF4A (BIND) [PMID 14988562]; HNRNPK (IntAct/BioGRID) [PMID 28514442, 33961781]; HSD17B10 (IntAct/BioGRID) [PMID 29568061]; HSDL2 (IntAct/BioGRID) [PMID 29568061]; HSPD1 (IntAct/BioGRID) [PMID 29568061]; HSPE1 (IntAct/BioGRID) [PMID 29568061]; IARS2 (IntAct/BioGRID) [PMID 29568061]; IBA57 (IntAct/BioGRID) [PMID 29568061]; IDH3B (IntAct/BioGRID) [PMID 29568061]; IRF7 (IntAct/BioGRID) [PMID 21903422, 30833792]; KGD4 (IntAct/BioGRID) [PMID 29568061]; LARS2 (IntAct/BioGRID) [PMID 29568061]; LETM1 (IntAct/BioGRID) [PMID 29568061]; LONP1 (IntAct/BioGRID) [PMID 29568061]; LRPPRC (IntAct/BioGRID) [PMID 29568061, 32877691].
TRMT61B interacts with LYPLAL1 (IntAct/BioGRID) [PMID 29568061]; LYRM7 (IntAct/BioGRID) [PMID 28514442, 29568061]; MALSU1 (IntAct/BioGRID) [PMID 29568061, 33961781]; MDH2 (BioGRID) [PMID 32877691]; ME2 (IntAct/BioGRID) [PMID 29568061]; METTL15 (BioGRID) [PMID 32877691]; METTL17 (BioGRID) [PMID 32877691]; MGME1 (IntAct/BioGRID) [PMID 29568061]; MGST3 (IntAct) [PMID 29568061]; MIPEP (BioGRID) [PMID 33961781]; MMAB (IntAct/BioGRID) [PMID 28514442, 29568061]; MRM1 (BioGRID) [PMID 29568061]; MRM3 (IntAct/BioGRID) [PMID 29568061, 33961781]; MRPL1 (IntAct/BioGRID) [PMID 29568061]; MRPL10 (IntAct/BioGRID) [PMID 29568061]; MRPL11 (IntAct/BioGRID) [PMID 29568061, 32877691]; MRPL12 (IntAct/BioGRID) [PMID 29568061]; MRPL13 (IntAct/BioGRID) [PMID 29568061]; MRPL14 (IntAct/BioGRID) [PMID 29568061]; MRPL15 (IntAct/BioGRID) [PMID 29568061]; MRPL18 (IntAct/BioGRID) [PMID 29568061]; MRPL2 (IntAct/BioGRID) [PMID 29568061]; MRPL20 (IntAct/BioGRID) [PMID 29568061]; MRPL21 (IntAct/BioGRID) [PMID 29568061]; MRPL22 (IntAct/BioGRID) [PMID 29568061].
TRMT61B interacts with MRPL23 (IntAct/BioGRID) [PMID 29568061]; MRPL24 (IntAct/BioGRID) [PMID 29568061]; MRPL27 (IntAct/BioGRID) [PMID 29568061]; MRPL28 (IntAct/BioGRID) [PMID 29568061]; MRPL3 (IntAct/BioGRID) [PMID 29568061]; MRPL32 (IntAct/BioGRID) [PMID 29568061]; MRPL37 (IntAct/BioGRID) [PMID 29568061]; MRPL38 (IntAct/BioGRID) [PMID 29568061]; MRPL39 (IntAct/BioGRID) [PMID 29568061]; MRPL4 (IntAct/BioGRID) [PMID 29568061]; MRPL40 (IntAct/BioGRID) [PMID 29568061]; MRPL41 (IntAct/BioGRID) [PMID 29568061]; MRPL42 (IntAct/BioGRID) [PMID 29568061]; MRPL43 (IntAct/BioGRID) [PMID 29568061]; MRPL44 (IntAct/BioGRID) [PMID 29568061]; MRPL45 (IntAct/BioGRID) [PMID 29568061]; MRPL46 (IntAct/BioGRID) [PMID 29568061]; MRPL47 (IntAct/BioGRID) [PMID 29568061]; MRPL50 (IntAct/BioGRID) [PMID 29568061]; MRPL53 (IntAct/BioGRID) [PMID 29568061]; MRPL58 (IntAct/BioGRID) [PMID 29568061, 32877691]; MRPL9 (IntAct/BioGRID) [PMID 29568061]; MRPS10 (IntAct/BioGRID) [PMID 29568061]; MRPS11 (IntAct/BioGRID) [PMID 29568061]; MRPS14 (IntAct/BioGRID) [PMID 29568061].
TRMT61B interacts with MRPS16 (IntAct/BioGRID) [PMID 29568061]; MRPS18A (IntAct/BioGRID) [PMID 29568061]; MRPS18B (IntAct/BioGRID) [PMID 29568061]; MRPS2 (IntAct/BioGRID) [PMID 29568061]; MRPS22 (IntAct/BioGRID) [PMID 29568061]; MRPS23 (IntAct/BioGRID) [PMID 29568061]; MRPS24 (IntAct/BioGRID) [PMID 29568061]; MRPS25 (IntAct/BioGRID) [PMID 29568061]; MRPS26 (IntAct/BioGRID) [PMID 29568061, 32877691]; MRPS27 (IntAct/BioGRID) [PMID 29568061]; MRPS28 (IntAct/BioGRID) [PMID 29568061]; MRPS30 (IntAct/BioGRID) [PMID 29568061]; MRPS31 (IntAct/BioGRID) [PMID 29568061]; MRPS33 (IntAct/BioGRID) [PMID 29568061]; MRPS34 (IntAct/BioGRID) [PMID 29568061]; MRPS35 (IntAct/BioGRID) [PMID 29568061]; MRPS5 (IntAct/BioGRID) [PMID 29568061]; MRPS6 (IntAct/BioGRID) [PMID 29568061]; MRPS7 (IntAct/BioGRID) [PMID 29568061]; MRPS9 (IntAct/BioGRID) [PMID 29568061]; MRRF (BioGRID) [PMID 32877691]; MTERF3 (BioGRID) [PMID 32877691]; MTG1 (BioGRID) [PMID 32877691]; MTHFD1L (IntAct/BioGRID) [PMID 29568061]; MTHFD2 (IntAct/BioGRID) [PMID 29568061].
TRMT61B interacts with MTIF2 (IntAct/BioGRID) [PMID 28514442, 29568061, 32877691, 33961781]; MTIF3 (BioGRID) [PMID 32877691]; MTNAP1 (IntAct/BioGRID) [PMID 29568061]; MTRES1 (BioGRID) [PMID 32877691]; MTRF1 (BioGRID) [PMID 32877691]; MTRF1L (IntAct/BioGRID) [PMID 29568061]; MTRFR (BioGRID) [PMID 32877691]; MYO1D (IntAct/BioGRID) [PMID 29568061]; NARS2 (IntAct/BioGRID) [PMID 29568061]; NDUFA12 (IntAct/BioGRID) [PMID 29568061]; NDUFA13 (IntAct/BioGRID) [PMID 29568061]; NDUFA2 (IntAct/BioGRID) [PMID 29568061]; NDUFA5 (IntAct/BioGRID) [PMID 29568061]; NDUFA6 (IntAct/BioGRID) [PMID 29568061]; NDUFA7 (IntAct/BioGRID) [PMID 29568061]; NDUFA9 (IntAct/BioGRID) [PMID 29568061]; NDUFAF2 (IntAct/BioGRID) [PMID 29568061]; NDUFAF5 (IntAct/BioGRID) [PMID 28514442, 29568061, 33961781]; NDUFS1 (IntAct/BioGRID) [PMID 29568061]; NDUFS2 (IntAct/BioGRID) [PMID 29568061]; NDUFS3 (IntAct/BioGRID) [PMID 29568061]; NDUFS4 (IntAct/BioGRID) [PMID 29568061]; NDUFS5 (IntAct/BioGRID) [PMID 29568061]; NDUFS6 (IntAct/BioGRID) [PMID 29568061]; NDUFS7 (IntAct/BioGRID) [PMID 29568061].
TRMT61B interacts with NDUFS8 (IntAct/BioGRID) [PMID 29568061]; NDUFV1 (IntAct/BioGRID) [PMID 29568061]; NDUFV2 (IntAct/BioGRID) [PMID 29568061]; NFATC1 (BioGRID) [PMID 27637333]; NFS1 (IntAct/BioGRID) [PMID 29568061]; NME4 (IntAct/BioGRID) [PMID 29568061]; NRDC (IntAct/BioGRID) [PMID 29568061]; NT5DC2 (IntAct/BioGRID) [PMID 29568061]; NXT1 (BioGRID) [PMID 33961781]; OGDH (IntAct/BioGRID) [PMID 29568061]; OXCT1 (IntAct/BioGRID) [PMID 29568061]; OXLD1 (IntAct/BioGRID) [PMID 26186194, 28514442, 33961781]; PDE12 (IntAct/BioGRID) [PMID 29568061]; PDHA1 (BioGRID) [PMID 34079125]; PDK1 (IntAct/BioGRID) [PMID 28514442, 29568061, 33961781]; PDK3 (IntAct/BioGRID) [PMID 29568061]; PDP2 (IntAct/BioGRID) [PMID 29568061]; PDPR (IntAct/BioGRID) [PMID 29568061]; PMPCA (IntAct/BioGRID) [PMID 29568061, 32877691]; PMPCB (IntAct/BioGRID) [PMID 29568061, 32877691]; PNMA2 (IntAct/BioGRID) [PMID 29568061]; PNPT1 (IntAct/BioGRID) [PMID 29568061, 33961781]; POLDIP2 (IntAct/BioGRID) [PMID 29568061]; POLG (IntAct/BioGRID) [PMID 29568061]; POLR1C (IntAct/BioGRID) [PMID 28514442, 33961781].
TRMT61B interacts with POLRMT (IntAct/BioGRID) [PMID 29568061]; PPA2 (IntAct/BioGRID) [PMID 29568061]; PPIE (IntAct/BioGRID) [PMID 26186194, 28514442, 33961781]; PPIF (IntAct/BioGRID) [PMID 29568061]; PPP2CB (IntAct/BioGRID) [PMID 21988832]; PPTC7 (IntAct/BioGRID) [PMID 27499296, 28514442, 29568061, 33961781]; PRDX3 (IntAct/BioGRID) [PMID 29568061]; PREPL (IntAct/BioGRID) [PMID 29568061]; PTCD1 (IntAct/BioGRID) [PMID 29568061]; PTCD3 (IntAct/BioGRID) [PMID 29568061]; PTPN2 (BioGRID) [PMID 27432908]; PYCR1 (IntAct/BioGRID) [PMID 29568061]; PYCR2 (IntAct/BioGRID) [PMID 29568061]; QRSL1 (IntAct/BioGRID) [PMID 29568061]; RHOD (IntAct/BioGRID) [PMID 26186194, 28514442, 33961781]; RHOG (BioGRID) [PMID 31871319]; RPUSD4 (BioGRID) [PMID 32877691]; RTKN (BioGRID) [PMID 33961781]; RTN4IP1 (IntAct/BioGRID) [PMID 29568061]; SARS2 (IntAct/BioGRID) [PMID 29568061]; SDHA (IntAct/BioGRID) [PMID 29568061]; SHISA3 (BioGRID) [PMID 33961781]; SHMT2 (IntAct/BioGRID) [PMID 29568061]; SLIRP (IntAct/BioGRID) [PMID 29568061]; SPRYD4 (IntAct/BioGRID) [PMID 29568061].
TRMT61B interacts with SQSTM1 (IntAct/BioGRID) [PMID 20562859]; SSBP1 (IntAct/BioGRID) [PMID 29568061, 32877691]; SUCLA2 (IntAct/BioGRID) [PMID 29568061]; SUCLG1 (IntAct/BioGRID) [PMID 29568061]; SUPV3L1 (IntAct/BioGRID) [PMID 29568061]; TACO1 (IntAct/BioGRID) [PMID 29568061]; TBRG4 (BioGRID) [PMID 32877691]; TFAM (IntAct/BioGRID) [PMID 29568061]; THEM4 (IntAct/BioGRID) [PMID 29568061]; THG1L (IntAct/BioGRID) [PMID 29568061]; THNSL1 (IntAct/BioGRID) [PMID 29568061]; TIMM13 (IntAct/BioGRID) [PMID 29568061]; TIMM44 (IntAct/BioGRID) [PMID 29568061]; TRAPPC2 (IntAct/BioGRID) [PMID 28514442, 33961781]; TRAPPC2B (IntAct/BioGRID) [PMID 28514442, 33961781]; TRIM10 (IntAct/BioGRID) [PMID 26186194, 28514442, 33961781]; TRMT10C (IntAct/BioGRID) [PMID 29568061]; TRMT11 (IntAct/BioGRID) [PMID 29568061]; TRMT5 (IntAct/BioGRID) [PMID 29568061]; TRPV5 (BioGRID) [PMID 26186194]; TRUB2 (BioGRID) [PMID 32877691]; TSFM (IntAct/BioGRID) [PMID 29568061, 32877691]; TUFM (BioGRID) [PMID 32877691]; UBXN11 (BioGRID) [PMID 26186194]; UQCC1 (IntAct/BioGRID) [PMID 29568061].
TRMT61B interacts with UQCRFS1 (BioGRID) [PMID 33961781]; VARS2 (IntAct/BioGRID) [PMID 29568061]; VTN (BioGRID) [PMID 33961781]; VWA8 (IntAct/BioGRID) [PMID 29568061]; WARS2 (IntAct/BioGRID) [PMID 29568061]; WFS1 (IntAct) [PMID 32814053]; YARS2 (IntAct/BioGRID) [PMID 29568061]; ZRANB1 (BioGRID) [PMID 35944360].